Cell type: Lymphocyte cells, Liver
Species: Homo sapiens
Database: singleCellBase
Subtypes: Innate lymphoid cells (ILCs); Lymphocytes
Papers: Toxoplasma gondii infection drives conversion of NK cells into ILC1-like cells | Oxidized Low-Density Lipoprotein Drives Dysfunction of the Liver Lymphatic System
Tissue: Liver

Markers, PMID 31393266 (3):
- ITGA1 (integrin subunit alpha 1)
- NCR1 (natural cytotoxicity triggering receptor 1)
- NK1.1

Markers, PMID 32961356 (3):
LYVE1 PDPN FLT4
